Organism: Homo sapiens
Source: Harmonizome dataset KEGG Pathways
Set type: pathway
Association: protein-pathway associations from curated pathways
Measurement: association by literature curation

Genes (137):
- ACTB (actin beta)
- ACTG1 (actin gamma 1)
- CHAD (chondroadherin)
- COL11A1 (collagen type XI alpha 1 chain)
- COL11A2 (collagen type XI alpha 2 chain)
- COL17A1 (collagen type XVII alpha 1 chain)
- COL1A1 (collagen type I alpha 1 chain)
- COL1A2 (collagen type I alpha 2 chain)
- COL2A1 (collagen type II alpha 1 chain)
- COL3A1 (collagen type III alpha 1 chain)
- COL4A1 (collagen type IV alpha 1 chain)
- COL4A2 (collagen type IV alpha 2 chain)
- COL4A4 (collagen type IV alpha 4 chain)
- COL4A6 (collagen type IV alpha 6 chain)
- COL5A1 (collagen type V alpha 1 chain)
- COL5A2 (collagen type V alpha 2 chain)
- COL5A3 (collagen type V alpha 3 chain)
- COL6A1 (collagen type VI alpha 1 chain)
- COL6A2 (collagen type VI alpha 2 chain)
- COL6A3 (collagen type VI alpha 3 chain)
- COL6A6 (collagen type VI alpha 6 chain)
- COMP (cartilage oligomeric matrix protein)
- DES (desmin)
- DSC1 (desmocollin 1)
- DSC2 (desmocollin 2)
- DSC3 (desmocollin 3)
- DSG1 (desmoglein 1)
- DSG2 (desmoglein 2)
- DSG3 (desmoglein 3)
- DSG4 (desmoglein 4)
- FN1 (fibronectin 1)
- GJA1 (gap junction protein alpha 1)
- GJA10 (gap junction protein alpha 10)
- GJA3 (gap junction protein alpha 3)
- GJA4 (gap junction protein alpha 4)
- GJA5 (gap junction protein alpha 5)
- GJA8 (gap junction protein alpha 8)
- GJA9 (gap junction protein alpha 9)
- GJB1 (gap junction protein beta 1)
- GJB2 (gap junction protein beta 2)
- GJB3 (gap junction protein beta 3)
- GJB4 (gap junction protein beta 4)
- GJB5 (gap junction protein beta 5)
- GJB6 (gap junction protein beta 6)
- GJB7 (gap junction protein beta 7)
- GJC1 (gap junction protein gamma 1)
- GJC2 (gap junction protein gamma 2)
- GJC3 (gap junction protein gamma 3)
- GJD2 (gap junction protein delta 2)
- GJD3 (gap junction protein delta 3)
- GJD4 (gap junction protein delta 4)
- IBSP (integrin binding sialoprotein)
- INA (internexin neuronal intermediate filament protein alpha)
- ITGA6 (integrin subunit alpha 6)
- ITGB4 (integrin subunit beta 4)
- KRT1 (keratin 1)
- KRT10 (keratin 10)
- KRT12 (keratin 12)
- KRT13 (keratin 13)
- KRT14 (keratin 14)
- KRT15 (keratin 15)
- KRT16 (keratin 16)
- KRT17 (keratin 17)
- KRT18 (keratin 18)
- KRT19 (keratin 19)
- KRT2 (keratin 2)
- KRT20 (keratin 20)
- KRT23 (keratin 23)
- KRT24 (keratin 24)
- KRT25 (keratin 25)
- KRT27 (keratin 27)
- KRT28 (keratin 28)
- KRT3 (keratin 3)
- KRT31 (keratin 31)
- KRT32 (keratin 32)
- KRT33A (keratin 33A)
- KRT33B (keratin 33B)
- KRT34 (keratin 34)
- KRT35 (keratin 35)
- KRT36 (keratin 36)
- KRT37 (keratin 37)
- KRT38 (keratin 38)
- KRT39 (keratin 39)
- KRT4 (keratin 4)
- KRT40 (keratin 40)
- KRT5 (keratin 5)
- KRT6A (keratin 6A)
- KRT6B (keratin 6B)
- KRT6C (keratin 6C)
- KRT7 (keratin 7)
- KRT71 (keratin 71)
- KRT72 (keratin 72)
- KRT73 (keratin 73)
- KRT74 (keratin 74)
- KRT75 (keratin 75)
- KRT76 (keratin 76)
- KRT77 (keratin 77)
- KRT78 (keratin 78)
- KRT79 (keratin 79)
- KRT8 (keratin 8)
- KRT81 (keratin 81)
- KRT82 (keratin 82)
- KRT83 (keratin 83)
- KRT84 (keratin 84)
- KRT85 (keratin 85)
- KRT86 (keratin 86)
- KRT9 (keratin 9)
- LAMA1 (laminin subunit alpha 1)
- LAMA2 (laminin subunit alpha 2)
- LAMA3 (laminin subunit alpha 3)
- LAMA4 (laminin subunit alpha 4)
- LAMA5 (laminin subunit alpha 5)
- LAMB1 (laminin subunit beta 1)
- LAMB2 (laminin subunit beta 2)
- LAMB3 (laminin subunit beta 3)
- LAMB4 (laminin subunit beta 4)
- LAMC1 (laminin subunit gamma 1)
- LAMC2 (laminin subunit gamma 2)
- LAMC3 (laminin subunit gamma 3)
- LMNA (lamin A/C)
- LMNB1 (lamin B1)
- LMNB2 (lamin B2)
- NES (nestin)
- PRPH (peripherin)
- RELN (reelin)
- SPP1 (secreted phosphoprotein 1)
- THBS1 (thrombospondin 1)
- THBS2 (thrombospondin 2)
- THBS3 (thrombospondin 3)
- THBS4 (thrombospondin 4)
- TNC (tenascin C)
- TNN (tenascin N)
- TNR (tenascin R)
- TNXB (tenascin XB)
- VIM (vimentin)
- VTN (vitronectin)
- VWF (von Willebrand factor)

Set: cell communication
Any process that mediates interactions between a cell and its surroundings. Encompasses interactions such as signaling or attachment between one cell and another cell, between a cell and an extracellular matrix, or between a cell and any other aspect of its environment. (Gene Ontology, GO_0007154)
